Relations of Homo sapiens GALNT6 in curated interaction databases, through Pathway Commons

GALNT6 interacts with ADGRE4P (BioGRID) [PMID 33961781]; AK6 (IntAct) [PMID 21988832]; ALDOA (IntAct/BioGRID) [PMID 21988832]; ASPHD2 (IntAct/BioGRID) [PMID 28514442, 33961781]; ATN1 (HPRD) [PMID 16713569]; ATP2B2 (IntAct/BioGRID) [PMID 28514442, 33961781]; ATP2B3 (IntAct/BioGRID) [PMID 28514442, 33961781]; B4GALT3 (IntAct/BioGRID) [PMID 28514442, 33961781]; BAGE2 (BioGRID) [PMID 33961781]; BTNL2 (BioGRID) [PMID 33961781]; C1orf54 (BioGRID) [PMID 33961781]; CCL3 (BioGRID) [PMID 33961781]; EDDM3A (BioGRID) [PMID 33961781]; EDEM1 (IntAct/BioGRID) [PMID 28514442]; ESR2 (BioGRID) [PMID 29509190]; FAM20B (IntAct/BioGRID) [PMID 28514442, 33961781]; FBXO6 (BioGRID) [PMID 32409323]; FDXACB1 (BioGRID) [PMID 33961781]; FN1 (HPRD) [PMID 10464263]; GAS6 (IntAct/BioGRID) [PMID 28514442]; GOLPH3 (BioGRID) [PMID 34473204]; GOLPH3L (BioGRID) [PMID 34473204]; HTR1B (BioGRID) [PMID 33961781]; KIF1B (IntAct) [PMID 32814053]; KIF20A (BioGRID) [PMID 31586073].
GALNT6 interacts with LGALS3BP (BioGRID) [PMID 31894262]; NDST2 (BioGRID) [PMID 33961781]; NDUFA12 (IntAct/BioGRID) [PMID 28514442, 33961781]; NDUFAF6 (IntAct/BioGRID) [PMID 28514442, 33961781]; NDUFB3 (BioGRID) [PMID 33961781]; NDUFB5 (IntAct/BioGRID) [PMID 28514442, 33961781]; NDUFB6 (IntAct/BioGRID) [PMID 28514442]; NDUFB8 (IntAct/BioGRID) [PMID 28514442, 33961781]; NDUFB9 (BioGRID) [PMID 33961781]; NDUFS4 (IntAct/BioGRID) [PMID 28514442, 33961781]; NDUFS6 (IntAct/BioGRID) [PMID 28514442, 33961781]; PDGFRA (BioGRID) [PMID 33961781]; PEX1 (IntAct) [PMID 32814053]; PLXNA2 (IntAct/BioGRID) [PMID 28514442]; RAP1GDS1 (BioGRID) [PMID 33961781]; RHOBTB3 (BioGRID) [PMID 33961781]; RHOXF2 (HPRD) [PMID 16189514]; RMND1 (IntAct/BioGRID) [PMID 28514442, 33961781]; RPL13 (IntAct/BioGRID) [PMID 30021884]; SCGB2A1 (BioGRID) [PMID 33961781]; SCGB2A2 (BioGRID) [PMID 33961781]; SFTPC (BioGRID) [PMID 33961781]; SLC30A1 (IntAct/BioGRID) [PMID 28514442, 33961781]; SLC39A10 (IntAct/BioGRID) [PMID 28514442, 33961781]; SLC5A6 (IntAct/BioGRID) [PMID 21988832].
GALNT6 interacts with SLC9A1 (IntAct/BioGRID) [PMID 28514442]; SMN1 (HPRD) [PMID 16189514]; SMN2 (HPRD) [PMID 16189514]; ST14 (BioGRID) [PMID 33961781]; TAF9 (BioGRID) [PMID 21988832]; TMEM9 (IntAct/BioGRID) [PMID 21988832]; WFS1 (IntAct) [PMID 32814053].